ABCB7 (Homo sapiens): relations recorded in curated interaction databases

ABCB7 interacts with AARS2 (BioGRID) [PMID 34079125]; ABCB10 (IntAct) [PMID 30765471]; ACAD9 (BioGRID) [PMID 32877691]; ACAT1 (BioGRID) [PMID 26344197]; AIFM1 (BioGRID) [PMID 34079125]; AKAP1 (BioGRID) [PMID 34079125]; APEX1 (BioGRID) [PMID 28986522]; APP (BioGRID) [PMID 21832049]; AQP3 (BioGRID) [PMID 33961781]; ATAD3A (IntAct) [PMID 22453275]; ATP6V1D (BioGRID) [PMID 22939629]; AUH (BioGRID) [PMID 32877691]; C1QBP (BioGRID) [PMID 32877691]; C9orf78 (BioGRID) [PMID 35241646]; CCDC90B (BioGRID) [PMID 32877691]; CCNF (BioGRID) [PMID 36114006]; CDC42 (BioGRID) [PMID 31871319]; CFTR (IntAct/BioGRID) [PMID 26618866]; CKB (BioGRID) [PMID 26344197]; CKM (BioGRID) [PMID 26344197]; CLEC2D (BioGRID) [PMID 33961781]; CLPP (BioGRID) [PMID 31056398, 32628020]; COQ9 (BioGRID) [PMID 27499296]; COX15 (BioGRID) [PMID 32877691]; COX8A (BioGRID) [PMID 34079125].
ABCB7 interacts with CS (BioGRID) [PMID 32877691, 34079125]; CTDP1 (IntAct/BioGRID) [PMID 31240132]; CUL3 (BioGRID) [PMID 35563538]; DISC1 (IntAct/BioGRID) [PMID 29961565]; DNAJA3 (BioGRID) [PMID 33957083]; DNAJC15 (BioGRID) [PMID 33957083]; DNAJC19 (BioGRID) [PMID 33957083]; EGLN3 (BioGRID) [PMID 26972000]; EPRS1 (BioGRID) [PMID 26344197]; ESR2 (BioGRID) [PMID 29509190]; FAF2 (BioGRID) [PMID 26389662]; FECH (IntAct/BioGRID/HPRD) [PMID 12480705, 30765471]; FHIP2B (IntAct) [PMID 34882091]; FKBP8 (BioGRID) [PMID 26344197]; FOXS1 (IntAct/BioGRID) [PMID 25609649]; GATD3 (BioGRID) [PMID 32877691]; GFM1 (BioGRID) [PMID 32877691]; GPR45 (BioGRID) [PMID 33961781]; HDAC2 (BioGRID) [PMID 30737378]; HINT2 (BioGRID) [PMID 32877691]; HLA-B (BioGRID) [PMID 33961781]; HOOK3 (BioGRID) [PMID 28718761]; HSCB (IntAct/BioGRID) [PMID 28380382]; INS (BioGRID) [PMID 32457219]; KLRB1 (BioGRID) [PMID 33961781].
ABCB7 interacts with KLRG2 (BioGRID) [PMID 33961781]; LGALS9 (BioGRID) [PMID 31995728]; LONP1 (BioGRID) [PMID 32877691]; LRPPRC (BioGRID) [PMID 32877691]; LRRK2 (IntAct/BioGRID) [PMID 31046837]; MAT2A (BioGRID) [PMID 26344197]; MCU (BioGRID) [PMID 32877691]; MCUB (BioGRID) [PMID 32877691]; MCUR1 (BioGRID) [PMID 32877691]; MDH2 (BioGRID) [PMID 32877691]; METTL17 (BioGRID) [PMID 32877691]; MFSD4A (BioGRID) [PMID 33961781]; MGARP (BioGRID) [PMID 33961781]; MRPL10 (BioGRID) [PMID 22939629]; MRPL11 (BioGRID) [PMID 32877691]; MRPL58 (IntAct/BioGRID) [PMID 20186120]; MTCH1 (BioGRID) [PMID 22939629, 32877691]; MTCH2 (BioGRID) [PMID 32877691]; MTG2 (BioGRID) [PMID 32877691]; MTIF2 (BioGRID) [PMID 32877691]; MTNAP1 (BioGRID) [PMID 32877691]; MTRES1 (BioGRID) [PMID 32877691]; MTRF1 (BioGRID) [PMID 32877691]; MTRF1L (BioGRID) [PMID 32877691]; MTRFR (BioGRID) [PMID 32877691].
ABCB7 interacts with MYC (IntAct) [PMID 17314511]; NDUFA4 (BioGRID) [PMID 27499296]; NDUFB6 (BioGRID) [PMID 22939629]; NEK4 (IntAct/BioGRID) [PMID 25798074]; NTRK1 (BioGRID) [PMID 25921289]; OCIAD1 (BioGRID) [PMID 32877691, 33961781]; OPALIN (BioGRID) [PMID 33961781]; PCGF1 (IntAct/BioGRID) [PMID 27505670]; PCK1 (BioGRID) [PMID 21726808]; PDCD1 (BioGRID) [PMID 33961781]; PDCD6 (BioGRID) [PMID 22939629]; PDHA1 (BioGRID) [PMID 34079125]; PHB1 (BioGRID) [PMID 27025967]; PLEKHA4 (BioGRID) [PMID 31091453]; PMPCA (BioGRID) [PMID 32877691]; PMPCB (BioGRID) [PMID 32877691]; PRKN (BioGRID) [PMID 35256949, 35509820]; RAB2A (BioGRID) [PMID 26344197]; RAC2 (BioGRID) [PMID 31871319]; RAMP3 (BioGRID) [PMID 33961781]; RHOA (BioGRID) [PMID 31871319]; RHOB (BioGRID) [PMID 31871319]; RHOF (BioGRID) [PMID 31871319]; RHOG (BioGRID) [PMID 31871319]; RHOH (BioGRID) [PMID 31871319].
ABCB7 interacts with RHOJ (BioGRID) [PMID 31871319]; RNF4 (BioGRID) [PMID 29180619]; RPN1 (BioGRID) [PMID 26344197]; SDF4 (BioGRID) [PMID 26186194]; SLC25A51 (BioGRID) [PMID 32877691]; SSBP1 (BioGRID) [PMID 32877691]; SURF1 (BioGRID) [PMID 32877691]; TACO1 (BioGRID) [PMID 32877691]; TAF1 (BIND) [PMID 12808131]; TAX1BP1 (BioGRID) [PMID 33545068]; TBRG4 (BioGRID) [PMID 32877691]; TGFBR2 (BioGRID) [PMID 28443643]; TGOLN2 (BioGRID) [PMID 35696571]; TIPARP (BioGRID) [PMID 35439318]; TMEM70 (BioGRID) [PMID 32877691]; TRAP1 (BioGRID) [PMID 34079125]; TRIM25 (BioGRID) [PMID 29117863]; TRIM67 (BioGRID) [PMID 36215168]; TRUB2 (BioGRID) [PMID 32877691]; TSFM (BioGRID) [PMID 32877691]; TSPAN8 (BioGRID) [PMID 33961781]; TUFM (BioGRID) [PMID 32877691]; UBC (BioGRID) [PMID 28190767]; UNC93B1 (IntAct/BioGRID) [PMID 30833792]; UNK (BioGRID) [PMID 25737280].
ABCB7 interacts with UQCRC1 (BioGRID) [PMID 22939629]; VIRMA (BioGRID) [PMID 29507755]; VSIG4 (BioGRID) [PMID 33961781]; VSTM1 (BioGRID) [PMID 33961781]; XAB2 (IntAct/BioGRID) [PMID 30021884]; YBX3 (BioGRID) [PMID 26344197].